Organism: Rattus norvegicus
Source: miEAA, GO Annotations indirect mature

microRNAs (2):
rno-miR-139-5p rno-miR-132-3p

microRNA set: regulation of NMDA receptor activity (GO:2000310)
